Organism: Homo sapiens
Source: DisGeNET, all sources
Class: Congenital Abnormality

Score 0.1 to 0.3 (12):
- WNT10A (Wnt family member 10A)
- C1R (complement C1r)
- C1S (complement C1s)
- LRP6 (LDL receptor related protein 6)
- MSX1 (msh homeobox 1)
- OFD1 (OFD1 centriole and centriolar satellite protein)
- PLEKHM1 (pleckstrin homology and RUN domain containing M1)
- RAB23 (RAB23, member RAS oncogene family)
- RIPK4 (receptor interacting serine/threonine kinase 4)
- WDR35 (WD repeat domain 35)
- UBR1 (ubiquitin protein ligase E3 component n-recognin 1)
- KCTD1 (potassium channel tetramerization domain containing 1)

Disease: Anodontia of Permanent Dentition
UMLS: C1290511
